Organism: Homo sapiens
Source: Harmonizome dataset ENCODE Transcription Factor Binding Site Profiles (part 1 of 2)
Set type: transcription factor binding site profile
Association: gene-transcription factor binding site profile associations by binding of transcription factor near transcription start site of gene in cell line
Measurement: transcription factor DNA-binding by ChIP-seq

Genes (3338):
A2ML1, AAA1, AAAS, AADAT, AAMDC, AARD, AARS2, ABCA1, ABCA15P, ABCA17P, ABCA2, ABCA3, ABCB10, ABCB8, ABCD4, ABHD13, ABHD14A, ABHD14A-ACY1, ABHD14B, ABI1, ABLIM3, ABR, ABT1, ABTB2, ABTB3,
ACAD11, ACBD4, ACCS, ACHE, ACKR3, ACSF2, ACSL3, ACSM1, ACSS2, ACTB, ACTL10, ACTR1A, ACTR1B, ACVR1C, ACY1, ADAM12, ADAM15, ADAM17, ADAM32, ADAMTS16, ADAMTS17, ADAMTS19, ADAMTS7, ADAMTSL2, ADAMTSL5,
ADAT1, ADCK5, ADCY4, ADCY5, ADGRB2, ADIRF, ADISSP, ADNP, ADORA1, ADPGK, ADPRS, ADRA1B, ADRA1D, ADRA2A, ADRA2B, ADRM1, ADSL, ADSS1, ADSS2, AFMID, AFTPH, AGBL3, AGFG1, AGO1, AGO2,
AGT, AHCY, AHCYL1, AHSA1, AIPL1, AJAP1, AJUBA, AKAP8L, AKR1B15, AKR1C2, ALAD, ALCAM, ALDH1A2, ALDH3B1, ALDH5A1, ALDH7A1, ALG10, ALG10B, ALG1L1P, ALG3, ALG5, ALK, ALKBH1, ALKBH2, ALKBH8,
ALOX12P2, ALOXE3, AMER1, AMIGO2, AMPD3, AMPH, AMZ1, ANAPC2, ANGEL1, ANGPT1, ANKAR, ANKLE1, ANKMY1, ANKRD10, ANKRD13B, ANKRD17, ANKRD18A, ANKRD18DP, ANKRD19P, ANKRD2, ANKRD20A5P, ANKRD36, ANKRD36B, ANKRD39, ANKRD46,
ANKRD52, ANKRD53, ANKRD6, ANP32B, ANTKMT, ANTXR1, ANXA11, ANXA2P2, ANXA2R, AOC2, AP1B1P1, AP3M2, AP4B1, AP4E1, AP5S1, APBA1, APBA3, APBB2, API5, APLN, APMAP, APOA5, APOB, APOBEC1, APOBEC3B,
APOD, APOE, APOO, APP, AQP3, AQP6, AQP7, AQR, ARAF, ARAP1, ARF5, ARFGAP2, ARFRP1, ARG2, ARHGAP22, ARHGAP27, ARHGAP42, ARHGEF12, ARHGEF16, ARHGEF17, ARHGEF40, ARID2, ARK2N, ARL15, ARL2,
ARL2-SNX15, ARL2BP, ARL4A, ARL5C, ARL6IP1, ARL6IP6, ARL8B, ARMC12, ARMC5, ARMCX6, ARPC3, ARPC5, ARRB1, ARRDC3, ARSA, ARTN, ARV1, ASAP2, ASB6, ASB8, ASB9P1, ASCL2, ASF1A, ASF1B, ASGR1,
ASIC1, ASNSD1, ASTL, ATAD2B, ATF1, ATF7IP, ATG101, ATG13, ATG16L1, ATG16L2, ATL1, ATL3, ATM, ATMIN, ATN1, ATOSB, ATP1B3, ATP2B4, ATP5F1D, ATP5MC2, ATP5ME, ATP5MJ, ATP6V0A1, ATP6V0CP3, ATP6V0D1,
ATP6V0E1, ATP6V1A, ATP6V1D, ATP6V1F, ATP6V1G2, ATP7A, ATP8B2, ATP8B3, ATXN1, ATXN3, ATXN7L3B, AVPR1A, AZGP1P1, AZIN1, B3GALNT2, B3GAT2, B3GLCT, B3GNT7, B4GALNT1, B4GALT4, B4GALT7, BACE1, BACE2, BAIAP2L1, BAMBI,
BANF1, BARX2, BASP1, BASP1-AS1, BATF2, BATF3, BAZ2A, BBS10, BBS5, BCAM, BCAP29, BCAR3, BCAS4, BCL11B, BCL2, BCL2L1, BCL2L14, BCL6B, BCO2, BCR, BCRP2, BCS1L, BDH2, BECN1, BEND3,
BEND6, BEX5, BGN, BHLHE40, BHMT, BICD2, BICDL2, BICDL3P, BIRC2, BIRC7, BIVM, BLCAP, BLTP2, BLTP3A, BLVRB, BMF, BMP1, BNIP1, BNIP2, BOD1, BOLA3, BOLA3-DT, BPI, BPTF, BRD8,
BRF2, BRI3BP, BRPF3, BRS3, BRWD3, BTBD17, BTBD18, BTC, BTF3, BTG1, BTG2, BTN2A3P, BYSL, BZW1, C11orf24, C11orf86, C12orf42, C12orf56, C12orf57, C12orf71, C15orf40, C16orf86, C16orf95, C19orf12, C1orf115,
C1orf210, C1orf220, C1orf52, C1orf56, C1QBP, C1QC, C1QL3, C1QL4, C1R, C1RL, C1RL-AS1, C1S, C20orf203, C3orf18, C3orf36, C3orf49, C4orf46, C5AR1, C6orf89, C8G, C9orf163, C9orf40, CA1, CA11, CA14,
CA2, CAB39, CABCOCO1, CABLES2, CACNA1S, CACNA2D1, CACNB3, CACYBP, CADM1, CADPS, CADPS2, CALB1, CALB2, CALCB, CALHM5, CAMK2D, CAMLG, CAMSAP3, CAMTA2, CAPN1, CAPN13, CARINH, CARM1, CARMIL1, CASKIN1,
CASKIN2, CASP10, CASP6, CASP7, CASP8, CASTOR1, CATIP, CATSPERG, CATSPERQ, CATSPERZ, CAV1, CBL, CBLL1, CBLN2, CBR4, CBX4, CBX6, CC2D2B, CCBE1, CCDC124, CCDC142, CCDC144A, CCDC144BP, CCDC144CP, CCDC149,
CCDC171, CCDC175, CCDC178, CCDC184, CCDC42, CCDC59, CCDC6, CCDC66, CCDC71L, CCDC73, CCDC80, CCDC83, CCDC85A, CCDC85B, CCDC85C, CCDC87, CCDC88C, CCDC90B, CCDC97, CCER1, CCL1, CCL27, CCN1, CCN2, CCN3,
CCNF, CCNI2, CCPG1, CCR1, CCR10, CCR5, CCS, CD14, CD160, CD164, CD1B, CD209, CD22, CD274, CD276, CD300LB, CD300LG, CD58, CD6, CD63, CD80, CD8A, CDAN1, CDC14A, CDC20,
CDC20B, CDC26, CDC34, CDC37, CDC40, CDC42BPG, CDC42EP2, CDC42SE1, CDC50B, CDC73, CDCA4, CDH1, CDH15, CDH22, CDH24, CDIPT, CDK14, CDK17, CDK3, CDK5RAP1, CDK5RAP3, CDK9, CDKL4, CDKN2B, CDON,
CDRT15P3, CDS2, CEACAM1, CEACAM5, CEACAM8, CEBPA, CEBPB, CEBPD, CEBPE, CELF1, CELSR1, CELSR3, CEMIP, CEMIP2, CENPB, CENPL, CENPN, CENPO, CENPS, CENPS-CORT, CEP104, CEP120, CEP135, CEP162, CEP43,
CEP70, CEP85, CEP95, CERCAM, CERS1, CES3, CFAP126, CFAP157, CFAP210, CFAP276, CFAP299, CFAP410, CFAP52, CFAP58, CFAP68, CFAP77, CFLAR-AS1, CFP, CFTR, CGNL1, CHAF1A, CHCHD10, CHD1L, CHD9, CHEK1,
CHMP4C, CHPF, CHRNE, CHST11, CHST13, CIAO1, CIAO3, CIART, CIB1, CIB2, CILK1, CIMIP5, CITED4, CIZ1, CKB, CLASP2, CLCF1, CLCN2, CLCN3, CLDN1, CLDN2, CLEC11A, CLEC12B, CLIP1, CLN3,
CLPB, CLSTN2, CLTB, CLU, CLUL1, CMKLR1, CMPK2, CNEP1R1, CNIH1, CNNM2, CNOT11, CNTFR, CNTNAP1, CNTNAP4, COBLL1, COG1, COG2, COG8, COIL, COL11A1, COL12A1, COL13A1, COL14A1, COL19A1, COL1A1,
COL1A2, COL20A1, COL21A1, COL22A1, COL23A1, COL26A1, COL27A1, COL8A2, COL9A2, COMMD2, COMMD7, COMTD1, COPS5, COPS7B, COPZ1, COPZ2, COQ10A, CORIN, CORO2A, COX14, COX6A1, COX7A2L, COXFA4L2, COXFA4L3, CPE,
CPEB3, CPED1, CPNE4, CPNE8, CPS1-IT1, CPSF1, CPZ, CRABP2, CRACR2A, CRB2, CRBN, CREB3L2, CREB5, CREBZF, CREG2, CRELD1, CREM, CRH, CRIM1, CRKL, CRY1, CRYBB2P1, CRYZ, CSDE1, CSF3,
CSHL1, CSK, CSMD3, CSNK1A1, CSNK1G1, CSPP1, CST9, CT45A1, CT62, CTCF, CTCFL, CTHRC1, CTNNA3, CTSA, CTSO, CTTNBP2NL, CTXN1, CUX1, CXCL12, CXCR1, CXorf58, CYB561, CYB561D1, CYB5A, CYB5D1,
CYB5R1, CYC1, CYP1B1, CYP20A1, CYP26A1, CYP27B1, CYP46A1, CYP51A1, CYREN, D2HGDH, DAAM1, DACT3, DAD1, DAGLA, DALRD3, DAPK2, DAPK3, DARS2, DAZAP1, DBIL5P, DCAF5, DCLK3, DCLRE1B, DCTN1, DCTPP1,
DCXR, DDAH2, DDHD1, DDX11L10, DDX11L2, DDX18, DDX20, DDX23, DDX27, DDX46, DDX47, DDX5, DDX6, DEAF1, DECR1, DECR2, DEF6, DEF8, DEFB121, DEFB132, DEK, DENND2C, DENND4B, DENND6B, DENR,
DEPDC1B, DEPTOR, DET1, DFFB, DGAT1, DGAT2, DGKA, DGKH, DHFR, DHRS13, DHRS4, DHRS4-AS1, DHRS4L1, DHRS7, DHX34, DHX35, DHX8, DIAPH1, DIP2B, DIPK1A, DIPK2A, DIRAS2, DIRC3, DISP3, DKK1,
DKK2, DLEC1, DLK2, DLL3, DLL4, DLX2, DLX3, DMAC2, DMAC2L, DMRT2, DMTN, DNAAF1, DNAAF2, DNAAF3, DNAH7, DNAJB2, DNAJC11, DNAJC22, DNASE1, DNER, DNLZ, DNM1, DNM2, DNMT3A, DNTTIP1,
DOC2GP, DOCK8, DOCK8-AS1, DOK2, DOP1A, DPAGT1, DPH1, DPH7, DPP3, DPP8, DPY19L1, DPYSL5, DRC12, DRD1, DRD3, DSEL, DSN1, DTL, DTWD1, DTWD2, DTX4, DUSP1, DUSP11, DUSP16, DUSP23,
DUSP5, DVL1, DYNLL1, DYNLL2, DYRK3, DYSF, E2F3, E4F1, EARS2, EBF2, ECE2, ECHDC2, ECI1, ECSIT, EDAR, EDN1, EDN2, EEF2, EEF2K, EEIG2, EFCAB10, EFHD1, EFNA4, EFNB1, EFNB2,
EFR3B, EGFEM1P, EGR1, EGR2, EHBP1L1, EHD1, EHD2, EHD3, EID2, EID2B, EIF1, EIF1AD, EIF1B, EIF2B4, EIF2D, EIF2S1, EIF2S3, EIF3F, EIF3G, EIF5B, ELAPOR1, ELAPOR2, ELAVL3, ELF3, ELF5,
ELFN1, ELFN2, ELK4, ELL, ELL2, ELL3, ELMO3, ELMOD2, ELN, ELOA2, ELOF1, ELOVL2, ELOVL4, ELOVL7, ELP6, EME2, EML3, EML5, EMP2, ENC1, ENDOG, ENKD1, ENOSF1, ENOX1, ENTREP2,
EOGT, EOMES, EP400, EPB41L4A, EPB41L4A-AS1, EPB41L4B, EPB41L5, EPC1, EPCIP-AS1, EPHA1, EPHA4, EPHA6, EPHB1, EPHB3, EPHB4, EPHB6, EPN3, EPO, EPOR, EPPIN, EPPIN-WFDC6, ERBB2, ERBB3, ERC2, ERCC4,
ERCC5, ERI2, ERLIN2, ERMN, ERMP1, ERP27, ESAM, ESCO1, ESPN, ESR1, ESRP1, ESRRA, ESS2, ESYT1, ETFDH, ETS2, ETV6, EVI5L, EXD3, EXO1, EXOG, EXOSC6, EXOSC8, EXT2, F13B,
F5, FADS1, FAF2, FAM133B, FAM151B, FAM156A, FAM162A, FAM167A, FAM171A1, FAM171A2, FAM174B, FAM177B, FAM184A, FAM194C, FAM199X, FAM201A, FAM216A, FAM217B, FAM220A, FAM225A, FAM225B, FAM227B, FAM241B, FAM32A, FAM3C,
FAM50B, FAM53B, FAM89B, FANCF, FANCI, FANCM, FATE1, FAXC, FBXL19-AS1, FBXO11, FBXO34, FBXO43, FBXO6, FBXO7, FBXW5, FCHO2, FCHSD2, FDXACB1, FEM1A, FERMT2, FERMT3, FES, FFAR1, FGF1, FGF18,
FGF7, FGF8, FGFBP2, FGFBP3, FHIP2A, FHOD1, FHOD3, FIBP, FIGLA, FIMP1, FIS1, FITM2, FJX1, FKBP10, FKBP11, FKBP3, FKBP7, FLJ33534, FLJ36777, FLJ45513, FLNA, FLNB, FLRT2, FLRT3, FLT3LG,
FLVCR2, FMC1, FMNL3, FMO4, FNDC5, FNDC8, FNTB, FOXA1, FOXA2, FOXD2, FOXO1, FOXS1, FRA10AC1, FRAT2, FREM2, FRG1, FRMD3, FRMD6-AS1, FRS2, FRS3, FRYL, FSCB, FSIP2, FST, FSTL4,
FTCDNL1, FTSJ1, FTSJ3, FTX, FUCA1, FUT8, FXN, FXR2, FXYD3, FXYD7, FYB2, FZD7, FZD8, GAB2, GABPB2, GABRA5, GABRB1, GAD1, GADD45B, GADD45G, GALK1, GALNS, GALNT10, GALNT11, GALNT12,
GALNT13, GALNT14, GALNT16, GALNT4, GALT, GAREM1, GAS1, GAS2L1, GASK1B, GATA3, GATA6, GATAD1, GATAD2B, GATM, GBA1LP, GBX1, GCG, GCH1, GCLC, GCLM, GDAP1L1, GDF1, GDF15, GDF5, GDF9,
GDPD1, GDPD2, GDPD5, GDPGP1, GEMIN4, GFI1B, GFM1, GGA1, GGT7, GGTA1P, GH1, GH2, GHR, GHRLOS, GIMAP5, GIMAP8, GINM1, GINS4, GJC3, GJD3, GK5, GLCE, GLI1, GLIPR1L1, GLIPR1L2,
GLIS2, GLOD5, GLRA2, GLTP, GLTPD2, GLUD2, GMIP, GMPPA, GMPR, GMPS, GNA14, GNAI1, GNAS, GNAS-AS1, GNAT1, GNPTAB, GOLT1A, GORASP2, GOSR1, GOT2, GPATCH4, GPER1, GPN3, GPR108, GPR137C,
GPR142, GPR156, GPR160, GPR3, GPR35, GPR37, GPR37L1, GPR68, GPRC5B, GPX8, GRAMD1C, GRB2, GRIN2A, GRIN3B, GRK2, GRM8, GRN, GRPR, GRWD1, GSDMB, GSE1, GSG1L, GSS, GSTA4, GTF3A,
GUCY1A2, GUCY2EP, GULP1, GUSBP1, GUSBP4, GUSBP5, GYS1, H19, H2AC20, H2AC21, H2AC25, H2AX, H2AZ1, H2AZ2, H2BC21, H2BC26, H3-3A, H3-3B, H3P6, H4C16, H4C2, H6PD, HAO2, HAPLN1, HAPLN2,
HARBI1, HAS2, HAS3, HAUS7, HAX1, HBEGF, HBQ1, HCG25, HCG4, HCN1, HCN2, HDAC10, HDAC5, HDDC3, HEATR3, HEBP2, HECTD1, HECW2, HEPACAM2, HERC5, HERC6, HES3, HES4, HEXIM1, HEYL,
HGFAC, HGSNAT, HIBCH, HIC1, HIF1AN, HIGD1C, HINT2, HINT3, HIPK2, HMCN1, HMGN2, HNF1A-AS1, HNRNPLL, HNRNPUL1, HOMER3, HOOK2, HOXA10, HOXA10-HOXA9, HOXA5, HOXB5, HOXC10, HPCA, HPCAL1, HPD, HPX,
HROB, HS1BP3, HS3ST1, HS3ST3B1, HSD17B10, HSD17B14, HSD17B6, HSD3B7, HSDL1, HSPA2, HTR1A, HTR1E, HTRA4, HUNK, HYAL2, HYOU1, IAH1, IARS1, ICA1L, ICAM1, IDE, IDH1, IDUA, IFFO1, IFI6,
IFIH1, IFNB1, IFNG, IFNW1, IFT22, IFT27, IFT38, IFT46, IGBP1, IGF2, IGFBP3, IGFBP5, IGFBP6, IGSF11, IGSF22, IL12A, IL17D, IL17REL, IL19, IL1RAPL1, IL1RAPL2, IL20, IL27, IL27RA, IL6,
IL6R, IMP3, INAVA, INCENP, ING5, INHBE, INKA1, INKA2, INPP1, INPP4B, INPP5K, INSL6, INSM1, INSR, INSRR, INSYN2B, INTS1, INTS14, INTS15, INTS7, INTS8, IPO13, IPO9, IQCN, IQGAP2,
IRAG1-AS1, IRAK2, IRF8, IRF9, IRGM, IRGQ, IRS2, IRS4, ISCA2, ISCU, ISG20, ISG20L2, ISLR2, ISOC1, ISY1, ISY1-RAB43, ITFG2, ITGA1, ITGA10, ITGA3, ITGA8, ITGA9, ITGB8, ITLN2, IZUMO4,
JADE1, JADE2, JADE3, JAG1, JAK2, JMJD8, JRK, JUN, KAT2B, KAT5, KATNB1, KATNBL1, KAZALD1, KCNA2, KCNA7, KCNB1, KCND1, KCND2, KCNE1, KCNF1, KCNG3, KCNH1, KCNJ11, KCNJ3, KCNJ6,
KCNK13, KCNK15, KCNK5, KCNQ3, KCNS3, KCNT1, KCNV1, KCTD11, KCTD15, KCTD18, KCTD20, KCTD6, KCTD8, KDELR1, KDM1B, KDM3B, KDM7A, KEL, KHDC1, KHK, KHNYN, KIAA1549L, KIAA1671, KIF14, KIF1B,
KIF20A, KIF26A, KIF26B, KIF27, KIFAP3, KIFBP, KIFC2, KIRREL1, KISS1R, KIT, KITLG, KLC2, KLC3, KLF1, KLF16, KLHDC10, KLHDC2, KLHDC8B, KLHDC9, KLHL12, KLHL22, KLHL3, KLHL9, KLK10, KLKP1,
KLRC4, KLRC4-KLRK1, KMO, KMT2D, KPNA3, KPNA6, KPTN, KRI1, KRT82, KRT8P41, KRTAP5-10, KRTAP5-5, KRTCAP2, KRTCAP3, KYNU, L2HGDH, LACTB2, LAMC1, LAMC2, LAPTM4A, LCAT, LCE1F, LCN8, LCOR, LCTL,
LDAF1, LDHC, LEMD1, LENEP, LENG9, LETM2, LETMD1, LGI4, LGR6, LHB, LHFPL7, LHX4, LIG3, LIG4, LIMD1, LIMK2, LINC00226, LINC00229, LINC00254, LINC00324, LINC00466, LINC00475, LINC00482, LINC00518, LINC00574,
LINC00612, LINC01011, LINC01465, LINC01550, LINC01600, LINC01621, LINC01963, LINC02210, LINC02389, LINC02716, LINC02870, LINC02908, LINC03103, LINGO1, LIX1, LKAAEAR1, LMBRD1, LMO1, LMOD3, LMTK2, LMX1B, LNX1, LOC100128076, LOC100128164, LOC100128531,
LOC100129520, LOC100130987, LOC100132111, LOC100132356, LOC100133286, LOC100268168, LOC100287042, LOC100288181, LOC100505478, LOC100505549, LOC100505622, LOC100505658, LOC100505666, LOC100505978, LOC100506474, LOC100507140, LOC100507373, LOC100507501, LOC100507577, LOC100507600, LOC100652770, LOC113230, LOC143188, LOC150776, LOC150935,
LOC153684, LOC154449, LOC256880, LOC283194, LOC283299, LOC283335, LOC283731, LOC284009, LOC284080, LOC284294, LOC284632, LOC284837, LOC284950, LOC285847, LOC286190, LOC339593, LOC344967, LOC391322, LOC440117, LOC554223, LOC63930, LOC642852, LOC643542, LOC644838, LOC646938,
LOC648691, LOC648987, LOC653486, LOC727896, LOC728084, LOC729609, LOC729966, LOC730101, LOC730102, LOC730668, LOC81691, LOC90784, LOX, LOXHD1, LOXL1, LPA, LPCAT3, LPCAT4, LPIN1, LPIN3, LPXN, LRATD1, LRATD2, LRCH1, LRFN2,
LRIG2, LRP1, LRP10, LRP11, LRP4, LRP5L, LRRC10B, LRRC15, LRRC3, LRRC37A3, LRRC3C, LRRC46, LRRC49, LRRC4C, LRRC58, LRRC59, LRRK1, LRRN3, LRRTM3, LSG1, LSM11, LSM4, LSMEM1, LSR, LSS,
LTB4R2, LTBP1, LTBP2, LUC7L2, LURAP1L, LXN, LYL1, LYN, LYPD6, LYPD6B, LYSMD3, LYST, LZIC, LZTR1, LZTS2, M6PR, MACC1, MACF1, MACROH2A2, MADD, MAF, MAFA, MAFB, MAFG, MAFG-AS1,
MAGEL2, MAGI1, MALL, MAML2, MAN1A1, MAN2A1, MAN2A2, MAN2C1, MANEAL, MAP1LC3C, MAP2, MAP2K1, MAP2K7, MAP3K4, MAP3K5, MAP4K2, MAP4K5, MAP6D1, MAP7, MAPK14, MAPK1IP1L, MAPK3, MAPK8IP3, MAPK9, MAPKBP1,
MAPT, MARCHF3, MARCHF5, MARCHF7, MARCKS, MARF1, MARK2, MARS1, MAST4, MASTL, MAT2B, MATCAP1, MATN2, MB, MBD5, MBOAT4, MBTPS2, MC3R, MC5R, MCF2L, MCF2L-AS1, MCIDAS, MCM10, MCM3AP-AS1, MDP1,
MEAK7, MECOM, MED11, MED12L, MED13, MED20, MED23, MED4, MEF2D, MEGF10, MEGF11, MEGF8, MEIOC, MELTF, MELTF-AS1, MERTK, MESP1, MEST, MET, METAP1, METTL17, METTL21A, METTL25, METTL25B, METTL5,
MEX3B, MGARP, MGAT5B, MGC12916, MGC16025, MGC72080, MGRN1, MICAL2, MICAL3, MID1IP1, MIEN1, MIF, MIF4GD, MINDY1, MINPP1, MIPEP, MIPOL1, MIR100HG, MIR101-1, MIR101-2, MIR1181, MIR1224, MIR1226, MIR1238, MIR124-3

Set: CTCF_MCF-7_hg19_2
